neuromere
Danio rerio, FishEnrichr library Anatomy GeneRIF Predicted zscore

Set type: genes predicted for the term from their co-expression with genes already linked to it

Genes (45):
alcamb, amotl2a, boc, cdon, cemip2, col4a5, col4a6, dld, efemp2a, epha4a, ephb4a, fbn3, fgfr1a, fgfr2, fras1, frem1b, frem3, gfpt1, gli1, gli2a, gli2b, gpc4, greb1, hmcn2, hoxb1a,
hoxd4a, lama1, lama5, lamb1a, mmp15b, myh10, notch3, plxnb2a.1, ptch2, scrib, sec31a, smarca4a, smo, sox9a, sulf1, wls, wnt5b, yap1, zbtb16a, znf503
